GO term: (3R)-hydroxyacyl-[acyl-carrier-protein] dehydratase activity
Species: Candida albicans SC5314
Database: Gene Ontology annotations
Description: Catalysis of the reaction: a (3R)-hydroxyacyl-[acyl-carrier-protein] = a (2E)-enoyl-[acyl-carrier-protein] + H2O.
Identifier: GO:0019171
Synonyms: 3-hydroxyacyl-[acyl-carrier protein] dehydratase activity; 3-hydroxyacyl-ACP dehydratase activity
Parent terms: is a hydro-lyase activity
Aspect: molecular function
Evidence codes: IBA biological aspect of ancestor; IEA electronic annotation; ISS sequence or structural similarity

Genes annotated directly (2):
- CAALFM_C403200CA (hydroxyacyl-thioester dehydratase): enables, IBA
- FAS1 (tetrafunctional fatty acid synthase subunit): enables, IEA; ISS PMID:8088535
